Organism: Homo sapiens
Source: DSigDB
Evidence: PubChem bioassay activity

Targets (2):
- AR (androgen receptor): Potency 9.0993 uM
- NR3C1 (nuclear receptor subfamily 3 group C member 1): Potency 10.2096 uM

Compound: Esculin
